Organism: Homo sapiens
Source: miEAA, NPInter mature

microRNAs (33):
hsa-miR-196b-3p, hsa-miR-452-3p, hsa-miR-202-3p, hsa-miR-140-3p, hsa-miR-4500, hsa-miR-1244, hsa-miR-1224-3p, hsa-miR-216a-3p, hsa-miR-4676-3p, hsa-miR-374b-3p, hsa-miR-3144-3p, hsa-miR-450a-5p, hsa-miR-337-3p, hsa-miR-374a-3p, hsa-miR-4261, hsa-miR-3125, hsa-miR-500a-3p, hsa-miR-141-3p, hsa-miR-146a-3p, hsa-miR-191-3p, hsa-miR-196a-3p, hsa-miR-211-3p, hsa-miR-489-3p, hsa-miR-4276, hsa-miR-892c-3p,
hsa-miR-590-3p, hsa-miR-448, hsa-miR-204-3p, hsa-miR-188-3p, hsa-miR-377-3p, hsa-miR-556-3p, hsa-miR-9-5p, hsa-miR-136-3p

microRNA set: GUF1
